# meiotic gene conversion

Organism: Homo sapiens
Source: Harmonizome dataset GO Biological Process Annotations 2015
Set type: biological process

The cell cycle process in which genetic information is transferred from one helix to another. It often occurs in association with general genetic recombination events, and is believed to be a straightforward consequence of the mechanisms of general recombination and DNA repair. For example, meiosis might yield three copies of the maternal version of an allele and only one copy of the paternal allele, indicating that one of the two copies of the paternal allele has been changed to a copy of the maternal allele. (Gene Ontology, GO_0006311)

Genes (4):
- MSH2 (mutS homolog 2)
- PRDM9 (PR/SET domain 9)
- RNF212 (ring finger protein 212)
- TEX11 (testis expressed 11)

Link: http://amigo.geneontology.org/amigo/term/GO:0006311
